# BCAR3-AS1

Organism: Homo sapiens
Source: Enrichr library lncHUB lncRNA Co-Expression
Set type: genes whose expression correlates most with the named gene across public RNA-seq samples
Resource: https://amp.pharm.mssm.edu/lnchub/

Genes (100):
- MPST (mercaptopyruvate sulfurtransferase)
- PLS1 (plastin 1)
- ASL (argininosuccinate lyase)
- MYO7B (myosin VIIB)
- PRELID2 (PRELI domain containing 2)
- PANK1 (pantothenate kinase 1)
- FUT5 (fucosyltransferase 5)
- FAM3D (FAM3 metabolism regulating signaling molecule D)
- USH1C (USH1 protein network component harmonin)
- CDHR5 (cadherin related family member 5)
- EPS8L3 (EPS8 signaling adaptor L3)
- EPCAM (epithelial cell adhesion molecule)
- COX19 (cytochrome c oxidase assembly factor COX19)
- IL22RA1 (interleukin 22 receptor subunit alpha 1)
- SLC67A2 (solute carrier family 67 member 2)
- TOR4A (torsin family 4 member A)
- C12orf43 (chromosome 12 open reading frame 43)
- HNF4G (hepatocyte nuclear factor 4 gamma)
- PKP2 (plakophilin 2)
- TTC38 (tetratricopeptide repeat domain 38)
- SPIRE2 (spire type actin nucleation factor 2)
- TMEM150B (transmembrane protein 150B)
- PIP5K1B (phosphatidylinositol-4-phosphate 5-kinase type 1 beta)
- VDAC1 (voltage dependent anion channel 1)
- TJP3 (tight junction protein 3)
- SGK2 (serum/glucocorticoid regulated kinase 2)
- SLC44A3 (solute carrier family 44 member 3)
- BCL2L14 (BCL2 like 14)
- RAB19 (RAB19, member RAS oncogene family)
- TRIM10 (tripartite motif containing 10)
- MUC13 (mucin 13, cell surface associated)
- BCL2L15 (BCL2 like 15)
- HEPH (hephaestin)
- MGAT4B (alpha-1,3-mannosyl-glycoprotein 4-beta-N-acetylglucosaminyltransferase B)
- ASCL2 (achaete-scute family bHLH transcription factor 2)
- SLC35C1 (solute carrier family 35 member C1)
- PGCKA1 (PDCD10 and GCKIII kinases associated 1)
- MISP (mitotic spindle positioning)
- EPHB2 (EPH receptor B2)
- HNF4A (hepatocyte nuclear factor 4 alpha)
- BAIAP2L2 (BAR/IMD domain containing adaptor protein 2 like 2)
- ANKRD40CL (ANKRD40 C-terminal like)
- GIPC2 (GIPC PDZ domain containing family member 2)
- SLC39A5 (solute carrier family 39 member 5)
- GPR35 (G protein-coupled receptor 35)
- HNF1A (HNF1 homeobox A)
- CLRN3 (clarin 3)
- MOGAT3 (monoacylglycerol O-acyltransferase 3)
- SEMA4G (semaphorin 4G)
- TMEM45B (transmembrane protein 45B)
- SLC35D2 (solute carrier family 35 member D2)
- ARSL (arylsulfatase L)
- ACSL5 (acyl-CoA synthetase long chain family member 5)
- TRABD2A (TraB domain containing 2A)
- NOXO1 (NADPH oxidase organizer 1)
- PDSS1 (decaprenyl diphosphate synthase subunit 1)
- VIL1 (villin 1)
- TST (thiosulfate sulfurtransferase)
- HDHD3 (haloacid dehalogenase like hydrolase domain containing 3)
- LGALS4 (galectin 4)
- ATP10B (ATPase phospholipid transporting 10B (putative))
- CDX2 (caudal type homeobox 2)
- LRP5 (LDL receptor related protein 5)
- CALML4 (calmodulin like 4)
- SLC67A1-AS (SLC67A1 antisense RNA)
- CCL15 (C-C motif chemokine ligand 15)
- FOXA3 (forkhead box A3)
- FUT3 (fucosyltransferase 3 (Lewis blood group))
- SACK1E (scaffolding CK1 anchoring protein E)
- TRIM15 (tripartite motif containing 15)
- FOXA2 (forkhead box A2)
- GMDS (GDP-mannose 4,6-dehydratase)
- HKDC1 (hexokinase domain containing 1)
- FOXD2 (forkhead box D2)
- CDH17 (cadherin 17)
- MNX1 (motor neuron and pancreas homeobox 1)
- FGFR4 (fibroblast growth factor receptor 4)
- SLC26A6 (solute carrier family 26 member 6)
- GPA33 (glycoprotein A33)
- NR1I2 (nuclear receptor subfamily 1 group I member 2)
- ANKS4B (ankyrin repeat and sterile alpha motif domain containing 4B)
- MST1R (macrophage stimulating 1 receptor)
- ADAP1 (ArfGAP with dual PH domains 1)
- GPX2 (glutathione peroxidase 2)
- TMEM238L (transmembrane protein 238 like)
- LLGL2 (LLGL scribble cell polarity complex component 2)
- OMP (olfactory marker protein)
- CARD10 (caspase recruitment domain family member 10)
- SLC35D1 (solute carrier family 35 member D1)
- CDX1 (caudal type homeobox 1)
- B3GNT3 (UDP-GlcNAc:betaGal beta-1,3-N-acetylglucosaminyltransferase 3)
- MYO1A (myosin IA)
- SUCLG2 (succinate-CoA ligase GDP-forming subunit beta)
- GUCY2C (guanylate cyclase 2C)
- TSPAN8 (tetraspanin 8)
- CAPN15 (calpain 15)
- RNF186 (ring finger protein 186)
- ETHE1 (ETHE1 persulfide dioxygenase)
- SMAGP (small cell adhesion glycoprotein)
- EFNA2 (ephrin A2)
